Proteins Involved in HIV Type 1 Infection
Homo sapiens, Enrichr library Elsevier Pathway Collection

Set type: genes taking part in a curated pathway
Resource: http://www.transgene.ru/disease-pathways/

Genes (88):
ABCB1, APOBEC3F, APOBEC3G, APOE, BSG, C5, CAMP, CCL2, CCL22, CCL3, CCL3L1, CCL4, CCL5, CCR2, CCR5, CCR8, CD14, CD207, CD209, CD28, CD38, CD4, CD40LG, CD44, CD63,
CD8A, CD9, CEBPB, CLEC4M, CR2, CSF1, CSF2, CTLA4, CX3CR1, CXCL12, CXCR4, CXCR6, DEFA1, DEFB103B, DEFB4A, DMBT1, FAS, FASLG, FN1, FPR2, GATA1, HLA-A, HLA-G, ICAM1, IDO1,
IFNB1, IFNG, IL10, IL13, IL15, IL16, IL1B, IL2, IL4, IL6, IL7, IL7R, KIR3DS1, LCK, LILRB2, LTF, MDK, MRC1, NFKBIA, P4HB, PARP1, PCSK7, PDCD1, PLAU, PLAUR,
PPIA, PTN, RAD52, SFTPD, SLPI, STAT5A, TAC1, TGFB1, THBS1, TLR2, TLR4, TNF, TNFSF10
